GO term: endoplasmic reticulum organization
Species: Mus musculus
Database: Gene Ontology annotations
Description: A process that is carried out at the cellular level which results in the assembly, arrangement of constituent parts, or disassembly of the endoplasmic reticulum.
Identifier: GO:0007029
Synonyms: endoplasmic reticulum organisation; ER organisation
Parent terms: is a organelle organization; part of endomembrane system organization
Child terms with annotated genes: endoplasmic reticulum membrane fusion (5); protein insertion into ER membrane (30); endoplasmic reticulum localization (4); endoplasmic reticulum polarization (1); endoplasmic reticulum tubular network organization (21); endoplasmic reticulum membrane organization (17)
Aspect: biological process
Evidence codes: IBA biological aspect of ancestor; IEA electronic annotation; IGI genetic interaction; IMP mutant phenotype; ISO sequence orthology; ISS sequence or structural similarity

Genes annotated directly (31):
- Casq1 (calsequestrin 1): acts upstream of or within, IMP (occurs in cell of skeletal muscle; occurs in skeletal muscle tissue) PMID:17627988
- Mapk15 (mitogen-activated protein kinase 15): involved in, ISS; IEA; ISO
- Jagn1 (jagunal vesicle mediated transporter 1): involved in, IEA; IBA
- Retreg3 (reticulophagy regulator family member 3): acts upstream of or within, IMP PMID:34338405
- Retreg2 (reticulophagy regulator family member 2): acts upstream of or within, IMP PMID:34338405
- Cert1 (ceramide transporter 1): acts upstream of or within, IMP PMID:19139267
- Lrrk2 (leucine-rich repeat kinase 2): involved in, IMP PMID:25201882; IBA; IEA; ISO
- Eif2ak3 (eukaryotic translation initiation factor 2 alpha kinase 3): acts upstream of or within, IMP PMID:11430819
- Tor1aip2 (torsin A interacting protein 2): involved in, ISS; IBA; IEA; ISO
- Tmem38a (transmembrane protein 38A): acts upstream of or within, IGI with Tmem38b (occurs in cardiac muscle cell) PMID:17611541
- Umod (uromodulin): acts upstream of or within, IMP PMID:28437467
- Retreg1 (reticulophagy regulator 1): acts upstream of or within, IMP PMID:34338405
- Cav2 (caveolin 2): acts upstream of or within, IMP (occurs in skeletal muscle tissue) PMID:17200204
- Sec16b (SEC16 homolog B, endoplasmic reticulum export factor): involved in, IEA; ISO
- Lnpk (lunapark, ER junction formation factor): involved in, IEA; ISO
- Bnip1 (BCL2/adenovirus E1B interacting protein 1): involved in, ISS; IEA; ISO
- Sec16a (SEC16 homolog A, endoplasmic reticulum export factor): involved in, IMP PMID:17428803; IEA; ISO
- Ier3ip1 (immediate early response 3 interacting protein 1): acts upstream of or within, IMP PMID:36322741
- Tmem38b (transmembrane protein 38B): acts upstream of or within, IGI with Tmem38a (occurs in cardiac muscle cell) PMID:17611541; IMP (occurs in osteoblast) PMID:27188440
- Tor1b (torsin family 1, member B): involved in, ISS; IEA; ISO
- Cacna1s (calcium channel, voltage-dependent, L type, alpha 1S subunit): acts upstream of or within, IMP PMID:5041196
- Sptssb (serine palmitoyltransferase, small subunit B): acts upstream of or within, IMP (occurs in neuron) PMID:26438849 | involved in, IBA
- Gak (cyclin G associated kinase): acts upstream of or within, IMP (occurs in hepatocyte) PMID:18434600
- Use1 (unconventional SNARE in the ER 1 homolog (S. cerevisiae)): acts upstream of or within, IMP (occurs in CNS neuron (sensu Vertebrata); occurs in brain) PMID:19188447
- Ccdc47 (coiled-coil domain containing 47): acts upstream of or within, IMP PMID:25009997
- Tmed2 (transmembrane p24 trafficking protein 2): acts upstream of or within, IMP (occurs in allantois) PMID:30236446
- Lman1 (lectin, mannose-binding, 1): acts upstream of or within, IMP (occurs in fibroblast) PMID:21795745
- Tmcc1 (transmembrane and coiled coil domains 1): involved in, IEA; ISO
- Sec61a1 (SEC61 translocon subunit alpha 1): acts upstream of or within, ISO PMID:22375059
- Htt (huntingtin): acts upstream of or within, IMP PMID:16256944
- Pex5 (peroxisomal biogenesis factor 5): acts upstream of or within, IMP (occurs in hepatocyte; occurs in liver) PMID:15732085

Genes annotated directly: involved in, IBA (4):
- Atl1 (atlastin GTPase 1)
- Rnf112 (ring finger protein 112)
- Atl2 (atlastin GTPase 2)
- Atl3 (atlastin GTPase 3)

Genes annotated directly: involved in, ISO (4):
Mia3 Rtn4 Smpd4 Vapb

Further genes annotated to more specific terms (53):
Tram2, Rtn2, Reep2, Mmgt2, Emc6, Bag6, Lpcat3, Wdr83os, Zbed3, Vcpip1, Stx18, Rtn3, Myo5a, Emc3, Mmgt1, Ncln, Ubl4a, Arl6ip1, Tmco1, Tram1l1, Dmtn, Wnk1, Tmem147, Tram1, Trdn,
Tmem170, Nomo1, Tle6, Get3, Caml, Shtn1, Reep1, Emc4, Emc9, Rtn1, Emc7, Reep4, Emc8, Rab5if, Zfyve27, Emc2, Steep1, Tmem33, Reep5, Sgta, Emc1, Rab10, Reep3, Emc10, Rab18,
Polr2m, Get4, Get1
